Phenotype: Abnormality of the internal capsule
Species: Homo sapiens
Database: Human Phenotype Ontology gene annotations
Description: An anomaly of the internal capsule, which is an area of white matter in the brain that separates the caudate nucleus and the thalamus from the putamen and the globus pallidus.
Identifier: HP:0012502
Parent terms: is a Abnormal cerebral white matter morphology
Child terms with annotated genes: Hypoplastic anterior limbs of the internal capsule (2)

Genes with this phenotype in their diseases (3):
- TUBA1A (tubulin alpha 1a): Tubulinopathy-associated dysgyria (ORPHA:467166, very frequent)
- TUBB2B (tubulin beta 2B class IIb): Tubulinopathy-associated dysgyria (ORPHA:467166, very frequent)
- TUBB3 (tubulin beta 3 class III): Tubulinopathy-associated dysgyria (ORPHA:467166, very frequent)

Further genes annotated to more specific terms (1):
- MICU1 (mitochondrial calcium uptake 1)
